GO term: ammonium homeostasis
Species: Drosophila melanogaster
Database: Gene Ontology annotations
Description: Any biological process involved in the maintenance of an internal steady state of ammonium.
Identifier: GO:0097272
Synonyms: ammonia homeostasis
Parent terms: is a inorganic ion homeostasis
Aspect: biological process
Evidence codes: IBA biological aspect of ancestor

Genes annotated directly (2):
- Amt (Ammonium transporter): involved in, IBA
- Rh50 (Rh50): involved in, IBA
